# NRG1 (transcriptional regulator NRG1)

Organism: Saccharomyces cerevisiae
Source: TFLink, small-scale evidence

Targets (19):
- VMA2 (H(+)-transporting V1 sector ATPase subunit B): northern blot [Yeastract]; PMID 25239548, 24170807
- DOG2 (2-deoxyglucose-6-phosphatase): tag visualisation by enzyme assay [Yeastract]; PMID 11404322, 24170807
- GAL10 (bifunctional UDP-glucose 4-epimerase/aldose 1-epimerase): chromatin immunoprecipitation array,northern blot [Yeastract]; PMID 11281938, 15343339, 24170807
- ZRT1 (high-affinity Zn(2+) transporter ZRT1): tag visualisation by enzyme assay [Yeastract]; PMID 18625204, 24170807, 18625208
- VMA4 (H(+)-transporting V1 sector ATPase subunit E): array technology/partial DNA sequence identification by hybridization,northern blot [Yeastract]; PMID 25239548, 20385592, 24170807
- PDR18 (ATP-binding cassette multidrug transporter PDR18): chromatin immunoprecipitation array,reverse transcription pcr [Yeastract]; PMID 15343339, 12399584, 21831043, 24170807
- PHO89 (Pho89p): chromatin immunoprecipitation array,tag visualisation by enzyme assay [Yeastract]; PMID 15343339, 24170807, 25266663
- PMR1 (Ca(2+)/Mn(2+)-transporting P-type ATPase PMR1): tag visualisation by enzyme assay [Yeastract]; PMID 23933635, 24170807
- FET3 (ferroxidase FET3): enzymatic study,tag visualisation by enzyme assay [Yeastract]; PMID 18625204, 17553578, 24170807
- SUC2 (beta-fructofuranosidase SUC2): chromatin immunoprecipitation assay,enzymatic study,northern blot [Yeastract]; PMID 11281938, 11404322, 18806212, 24025681, 24170807
- USV1 (Usv1p): chromatin immunoprecipitation array,northern blot [Yeastract]; PMID 15343339, 18667581, 24170807
- NYV1 (Nyv1p): reverse transcription pcr [Yeastract]; PMID 25017437, 24170807
- FLO1 (flocculin FLO1): tag visualisation by enzyme assay [Yeastract]; PMID 24813990, 24170807
- ZPS1 (Zps1p): array technology/partial DNA sequence identification by hybridization,tag visualisation by enzyme assay [Yeastract]; PMID 12509465, 16278455, 24170807
- FLO11 (Flo11p): northern blot,tag visualisation by enzyme assay [Yeastract]; PMID 24813990, 15466424, 12024013, 24170807
- ENA1 (Na(+)/Li(+)-exporting P-type ATPase ENA1): chromatin immunoprecipitation array,tag visualisation by enzyme assay [Yeastract]; PMID 12399584, 15343339, 17023428, 12509465, 24170807
- DIT1 (Dit1p): tag visualisation by enzyme assay [Yeastract]; PMID 24170807, 16024810
- RSB1 (phospholipid-translocating ATPase RSB1): array technology/partial DNA sequence identification by hybridization,chromatin immunoprecipitation array,western blot [Yeastract]; PMID 12399584, 15343339, 16278455, 24170807, 18287536
- GAL1 (galactokinase): chromatin immunoprecipitation array,northern blot [Yeastract]; PMID 11281938, 15343339, 24170807
